GO term: ductus arteriosus closure
Species: Xenopus laevis
Database: Gene Ontology annotations
Description: The morphogenesis process in which the ductus arteriosus changes to no longer permit blood flow after birth. The ductus arteriosus is the shunt between the aorta and the pulmonary artery which allows blood to bypass the fetus' lungs.
Identifier: GO:0097070
Parent terms: is a artery morphogenesis
Aspect: biological process
Evidence codes: ISS sequence or structural similarity

Genes annotated directly (1):
- tfap2b.L (transcription factor AP-2 beta L homeolog): acts upstream of or within, ISS
